Compound: vesamicol
Species: Homo sapiens
Database: Probes & Drugs

Targets (5):
- CHRM1 (cholinergic receptor muscarinic 1): biochemical pActivity 4.85
- CYP2D6 (cytochrome P450 family 2 subfamily D member 6 (gene/pseudogene)): biochemical pActivity 6.3
- SIGMAR1 (sigma receptor chaperone 1): biochemical pActivity 7.58
- SLC18A3 (solute carrier family 18 member A3): biochemical pActivity 8.26; cellular pActivity 8.36
- TSHR (thyroid stimulating hormone receptor): biochemical pActivity 7.0
